Organism: Xenopus tropicalis
Source: Alliance of Genome Resources disease annotations
Evidence codes: IEA electronic annotation

Associated genes (1):
- alpl (alkaline phosphatase, liver/bone/kidney): implicated via orthology, IEA based on ALPL (Hsa), Alpl (Mmu)

Disease: childhood hypophosphatasia
A hypophosphatasia that has material basis in an autosomal recessive mutation of the ALPL gene on chromosome 1p36.12.
Identifier: DOID:0110915
Synonyms: hypophospatasia, childhood
Parent terms: is a hypophosphatasia
